Organism: Homo sapiens
Source: miEAA, miRWalk Organs mature

microRNAs (16):
hsa-miR-1-3p hsa-miR-125b-5p hsa-miR-146a-5p hsa-miR-150-5p hsa-miR-195-5p hsa-miR-204-5p hsa-miR-206 hsa-miR-21-5p hsa-miR-22-3p hsa-miR-222-3p hsa-miR-26a-5p hsa-miR-29a-3p hsa-miR-31-5p hsa-miR-378a-3p hsa-miR-503-5p hsa-miR-638

microRNA set: Muscles
